Organism: Homo sapiens
Source: ChEA3 tissue library, lung
Content: genes co-expressed with the factor in samples of this tissue

Co-expressed genes (300):
RARRES2P7, MAP2K1P1, RP11-93L14.1, RP6-191P20.3, PIGUP1, AC138649.1, FMOD, CCL7, POLR3DP1, GS1-124K5.9, XXBAC-BPG248L24.12, CCL11, CCL8, ARID3C, AKR1B1P7, NFE2L3P1, PRPH2, CCL2, PPP1R11P1, RP11-341D18.6, RP11-51L5.3, MYOC, RPL12P4, PSG8, RBMX2P5,
AC009133.22, CKMT2, NAP1L2, TMEM185AP1, RPL4P2, CPZ, KRT34, RP3-437C15.1, CTAGE10P, AC004231.7, KRTAP1-5, TMX2-CTNND1, NRBF2P3, OCEL1, RCN3, XXBAC-BPG181M17.5, XRCC6P3, AL590763.16, RP11-101B14.1, RP11-439L8.2, RP11-16L9.1, TEX14BP, YBX3P1, PSG11, CRYBB2,
HNRNPDP1, CTC-563A5.4, RP11-336N8.2, DHRS7B, RAET1G, RP13-279N23.2, SBSN, GAPDHP63, RTN2, RP11-483E23.3, AC091633.2, SLC2A3P2, GAPDHP28, TAB1, FOSL1P1, CLIC4P3, PNMA6B, RP3-509I19.1, RABAC1, AC130464.1, RPS2P4, CTD-2197M16.1, CYP51A1P2, GAPDHP55, NOP56,
CTD-2014N11.3, LCE2B, LACRT, AC004074.4, E2F3P1, ACTR3BP1, HNRNPA1P61, RPSAP1, AC073310.4, ATF4P1, ATF4P2, RAB6C-AS1, EFNA4, ACTG1P20, CTB-161J7.2, RPL35P8, EIF2S3B, IGLV10-67, RP11-457K10.2, TPT1P2, MYL3, AC016734.2, MTCO3P30, MTND1P30, GH1,
SMIM43, GBP1P1, RPL12P11, RP11-490P13.2, THY1, RP1-249C1.1, BTNL2, RP11-776A13.2, SNAP23P1, COXFA4L2, RP11-144A16.5, SLC25A51P3, OR4K17, AC006328.9, AC108479.2, RP3-393E18.3, BRD7P4, AL008723.1, IER2, EPDR1, ECM1P2, RP11-223J6.1, RP11-760D2.9, GAPDHP67, OR4R1P,
NIPA2P4, RPSAP63, LCT, USP9YP6, RP11-577H5.1, XIRP1, BP-21201H5.1, CCKAR, CTD-2311B13.10, RP11-463C8.5, MAGEL2, AL355480.1, RP11-699A7.1, DIRAS3, VN1R64P, RP11-500G9.1, IGHV3-16, MTRF1LP2, CYCSP20, RP11-214N16.2, MTCO2P1, OR51D1, WASF5P, RAD23BP3, RPL7AP14,
KRTAP1-1, FXYD1, SSBP2, VN1R68P, MAIP1, RP11-524O24.2, RP5-874C20.7, KRTAP24-1, DPPA5P1, RP11-174O3.1, AC011295.1, RP11-438P9.2, RP11-556O9.4, ATP5F1AP7, AC007677.2, LRRC37A5P, GAPDHP68, OR51A5P, OR4G1P, CH17-223I5.1, RPSAP21, RPSAP4, RP11-300I6.5, CIDECP1, LINC02914,
RP11-360A9.3, RP11-96K14.1, DNAJC19P4, RPL31P54, RP11-510I6.2, CTC-457E21.4, IGLV3-24, KRT18P18, RP13-228J13.8, RPS4XP14, Z83313.1, PSG9, AL031601.5, CTSK, AC093698.4, SLC66A1LP, PRY2, FTH1P14, MAP2K4P1, SMIM9, EEF1A1P16, AC010141.4, ATP6V1G1, EEF1A1P17, AC092610.12,
NDUFB4P8, CLCN1, MED29, LYPLA1P2, HSP90AB4P, HCG4P7, RP11-629F19.1, KCNV2, RP11-486G15.1, CDIP1, HNRNPA1P58, RP11-436P7.2, GPR139, RP11-366M4.14, RP11-12A20.8, RPL4P6, RP1-305B16.3, MTATP6P11, HSD17B7P1, PRIMPOL, VN1R66P, GNAQP1, OR9K1P, COMMD3-BMI1, TUBG1P,
BCKDHA, DSTNP5, RP11-654E17.2, RP11-346E8.1, WDR48, PGDP1, SEC63P1, RP11-119H12.3, EI24P4, MTCO1P8, TMEM42, TBL2, SNRPCP6, RP11-133L14.2, NUDT10, MYOZ2, RP11-6B19.3, MOB1AP2, TECRP1, RP11-637O19.3, XPNPEP2, RP11-629B11.4, RP11-467H10.1, DASS-23B5.1, MRPL22P1,
FTH1P3, CTSA, DORIP1, SNX33P1, RPS26P11, POLR3GL, RP11-173G21.1, ATF1P1, TTC39CP1, GAPDHP72, RAB11B, TRAV40, CHCHD4P2, GAPDHP64, RP11-694O4.1, ANKRD53, RPSAP49, RP5-908D6.1, AC037459.4, ERVV-1, SETP11, RP11-535M15.2, UPK1A, NUTF2P6, PRRT2,
RP11-178D12.2, NRXN2, ZNF317P1, RP11-93H10.1, RP11-1109M24.15, RP11-757G14.3, EBF3, IGSF8, GDF5, CTC-429C10.7, EEF1A1P24, TMEM79, OR1X5P, FTH1P10, YWHAZP6, DBIL5P, OR5AK1P, ABHD14A-ACY1, TMEM196, RP11-454H13.1, RP11-667F9.1, HCFC1R1, RPL36AP13, DEDD, OR4G4P

Transcription factor: ZNF534 (zinc finger protein 534)
